Diffuse Large B-Cell Lymphoma
Homo sapiens, DisGeNET, curated associations

UMLS: C0079744
Class: Neoplastic Process

Associated genes (55):
- EZH2 (enhancer of zeste 2 polycomb repressive complex 2 subunit): score 0.70; CGI, CTD, UNIPROT; 1 papers
- CD79B (CD79b molecule): score 0.60; CGI, CTD; 1 papers
- MYD88 (MYD88 innate immune signal transduction adaptor): score 0.60; CGI, CTD; 1 papers
- PIK3CD (phosphatidylinositol-4,5-bisphosphate 3-kinase catalytic subunit delta): score 0.60; CGI, CTD; 1 papers
- CARD11 (caspase recruitment domain family member 11): score 0.60; CGI, CTD; 2 papers
- CD79A (CD79a molecule): score 0.55; CGI, CTD; 1 papers
- ALK (ALK receptor tyrosine kinase): score 0.40; CTD; 1 papers
- BCL2 (BCL2 apoptosis regulator): score 0.40; CTD; 1 papers
- PRDM1 (PR/SET domain 1): score 0.40; CGI; 0 papers
- CDKN2A (cyclin dependent kinase inhibitor 2A): score 0.40; CTD; 1 papers
- MYC (MYC proto-oncogene, bHLH transcription factor): score 0.40; CTD; 1 papers
- ABCB1 (ATP binding cassette subfamily B member 1): score 0.40; CTD; 1 papers
- PIK3CA (phosphatidylinositol-4,5-bisphosphate 3-kinase catalytic subunit alpha): score 0.40; CTD; 1 papers
- PIK3CB (phosphatidylinositol-4,5-bisphosphate 3-kinase catalytic subunit beta): score 0.40; CTD; 1 papers
- PIK3CG (phosphatidylinositol-4,5-bisphosphate 3-kinase catalytic subunit gamma): score 0.40; CTD; 1 papers
- MALT1 (MALT1 paracaspase): score 0.40; CTD; 1 papers
- CD274 (CD274 molecule): score 0.40; CGI; 0 papers
- CREBBP (CREB binding lysine acetyltransferase): score 0.39; CGI; 0 papers
- EP300 (EP300 lysine acetyltransferase): score 0.39; CGI; 0 papers
- JAK2 (Janus kinase 2): score 0.38; CGI; 0 papers
- FAS (Fas cell surface death receptor): score 0.37; CTD; 1 papers
- B2M (beta-2-microglobulin): score 0.35; CTD; 1 papers
- FOXO1 (forkhead box O1): score 0.35; CGI; 0 papers
- GLI1 (GLI family zinc finger 1): score 0.35; CTD; 1 papers
- KMT2D (lysine methyltransferase 2D): score 0.34; CTD; 1 papers
- ABCG2 (ATP binding cassette subfamily G member 2 (JR blood group)): score 0.34; CTD; 1 papers
- CDK2 (cyclin dependent kinase 2): score 0.33; CGI; 0 papers
- RPS6KB1 (ribosomal protein S6 kinase B1): score 0.33; CTD; 1 papers
- STAT6 (signal transducer and activator of transcription 6): score 0.33; CGI; 0 papers
- GNA13 (G protein subunit alpha 13): score 0.33; CGI; 0 papers
- CDK1 (cyclin dependent kinase 1): score 0.32; CTD; 1 papers
- IRF8 (interferon regulatory factor 8): score 0.32; CGI; 0 papers
- NOTCH2 (notch receptor 2): score 0.32; CGI; 0 papers
- SKP2 (S-phase kinase associated protein 2): score 0.32; CTD; 1 papers
- IKZF1 (IKAROS family zinc finger 1): score 0.32; CGI; 0 papers
- FBXO11 (F-box protein 11): score 0.32; CGI; 0 papers
- CLTC (clathrin heavy chain): score 0.31; CTD; 1 papers
- PDPK1 (3-phosphoinositide dependent protein kinase 1): score 0.31; CTD; 1 papers
- NECTIN2 (nectin cell adhesion molecule 2): score 0.31; CTD; 1 papers
- RANGAP1 (Ran GTPase activating protein 1): score 0.31; CTD; 1 papers
- SGK1 (serum/glucocorticoid regulated kinase 1): score 0.31; CGI; 0 papers
- SOD2 (superoxide dismutase 2): score 0.31; CTD; 1 papers
- PRDM11 (PR/SET domain 11): score 0.31; UNIPROT; 0 papers
- CAT (catalase): score 0.30; CTD; 1 papers
- SOD3 (superoxide dismutase 3): score 0.30; CTD; 1 papers
- TRAF5 (TNF receptor associated factor 5): score 0.30; CGI; 0 papers
- BCAS2 (BCAS2 pre-mRNA processing factor): score 0.30; CTD; 1 papers
- PRDX4 (peroxiredoxin 4): score 0.30; CTD; 1 papers
- TXNIP (thioredoxin interacting protein): score 0.30; CTD; 1 papers
- PRDX3 (peroxiredoxin 3): score 0.30; CTD; 1 papers
- SEC31A (SEC31 homolog A, COPII component): score 0.30; CTD; 1 papers
- SPEN (spen family transcriptional repressor): score 0.30; CGI; 0 papers
- NOM1 (nucleolar protein with MIF4G domain 1): score 0.30; CTD; 1 papers
- CCDC86 (coiled-coil domain containing 86): score 0.30; CTD; 1 papers
- IMMP2L (inner mitochondrial membrane peptidase subunit 2): score 0.30; CTD; 1 papers
